# glucose import in response to insulin stimulus

Organism: Gallus gallus
Source: Gene Ontology annotations
Aspect: biological process
Evidence codes: IEA electronic annotation

The directed movement of the hexose monosaccharide glucose into a cell as a result of an insulin stimulus.

Genes annotated directly (1):
- ZDHHC7 (zinc finger DHHC-type containing 7): involved in, IEA

Identifier: GO:0044381
Synonyms: cellular glucose import in response to insulin stimulus
Parent terms: is a D-glucose import across plasma membrane; part of cellular response to insulin stimulus
